Organism: Homo sapiens
Source: Gene Ontology annotations
Aspect: biological process
Evidence codes: IBA biological aspect of ancestor

Genes annotated directly (2):
- NUDT5 (nudix hydrolase 5): involved in, IBA
- NUDT14 (nudix hydrolase 14): involved in, IBA

Further genes annotated to more specific terms (297):
ABCC6, ABHD14B, ADA, ADCY1, ADCY10, ADCY2, ADCY3, ADCY4, ADCY5, ADCY6, ADCY7, ADCY8, ADCY9, ADCYAP1R1, ADK, ADNP, ADPGK, ADSL, ADSS1, ADSS2, AK1, AK2, AK3, AK4, AK4P3,
AK5, AK9, ALDOA, ALDOB, ALDOC, AMPD1, AMPD2, AMPD3, APRT, ATIC, ATP1A2, ATP1B1, ATP5F1A, ATP5F1B, ATP5F1C, ATP5F1D, ATP5F1E, ATP5F1EP2, ATP5MC1, ATP5MC2, ATP5MC3, ATP5ME, ATP5MF, ATP5MG, ATP5MGL,
ATP5MJ, ATP5MK, ATP5PB, ATP5PD, ATP5PF, ATP5PO, ATP6V0C, ATP6V1A, ATP6V1B1, ATP6V1B2, BAD, BPGM, BPNT1, CAD, CARD11, CARTPT, CASK, CDA, CLPX, CMPK1, COX11, CTNS, CTPS1, CTPS2, DCK,
DHODH, DLG1, DLG2, DPYD, DPYS, EDNRB, EFL1, ENO1, ENO2, ENO3, ENO4, ENPP1, ENPP3, ENTPD1, ENTPD4, ENTPD5, ENTPD6, ENTPD7, EPHA2, FIGNL1, FOXK1, FOXK2, G6PD, GAPDH, GAPDHS,
GART, GCK, GDA, GIMAP7, GMPR2, GMPS, GNAI3, GNAT1, GPI, GTPBP1, GUCA2B, GUCY1A1, GUCY1A2, GUCY1B1, GUCY1B2, GUCY2C, GUCY2D, GUCY2F, GUK1, HINT1, HK1, HK2, HK3, HKDC1, HPRT1,
HSPA1A, HSPA1B, HSPA8, IMPDH1, IMPDH2, LDHA, LDHC, LRRK2, MAGI3, MFN1, MIMS2, MPP1, MT-ATP6, MT-ATP8, MT-ND1, MT-ND2, MT-ND3, MT-ND4, MT-ND4L, MT-ND5, MT-ND6, MYH3, MYH4, MYH6, MYH7,
MYH8, NADK, NDUFA1, NDUFA10, NDUFA11, NDUFA12, NDUFA13, NDUFA2, NDUFA3, NDUFA5, NDUFA6, NDUFA7, NDUFA8, NDUFA9, NDUFAB1, NDUFB1, NDUFB10, NDUFB11, NDUFB2, NDUFB3, NDUFB4, NDUFB5, NDUFB6, NDUFB7, NDUFB8,
NDUFB9, NDUFC1, NDUFC2, NDUFS1, NDUFS2, NDUFS3, NDUFS4, NDUFS5, NDUFS6, NDUFS7, NDUFS8, NDUFV1, NDUFV2, NDUFV3, NME1, NME2, NME3, NME4, NME5, NME6, NME7, NME9, NMNAT1, NPPA, NPPB,
NPPC, NPR1, NPR2, NT5C, NT5C1A, NT5C1B, NT5C2, NT5C3A, NT5DC4, NT5E, NT5M, NTSR1, NUDT18, NUDT2, OLA1, OPA1, PAICS, PAPSS1, PAPSS2, PARG, PARP1, PDE10A, PDE1A, PDE2A, PDE4A,
PDE4B, PDE4C, PDE4D, PDE5A, PDE7A, PDE7B, PDE8A, PDE8B, PDE9A, PFAS, PFKFB1, PFKFB2, PFKFB3, PFKFB4, PFKL, PFKM, PFKP, PGAM1, PGAM2, PGAM4, PGK1, PGK2, PGM1, PKLR, PKM,
PNP, PPAT, PRKAG2, PRPS1, PRPS1L1, PRPS2, PRPSAP1, PRPSAP2, PTH, PTHLH, RAB23, RAN, RFK, RHOQ, RUNDC3A, SDHA, SDHB, SDHC, SDHD, SLC25A13, STOML2, SULT1A1, SULT1A2, SULT1A3, SULT1B1,
SULT1C3, SULT1C4, SULT1E1, SULT2A1, SULT2B1, TGFB1, TJP2, TPI1, TPST1, TPST2, UCK1, UCK2, UCKL1, UCP2, UMPS, UPB1, UPP1, UPP2, UPRT, VCP, VPS9D1, XDH

GO term: ribose phosphate metabolic process
The chemical reactions and pathways involving ribose phosphate, any phosphorylated ribose sugar.
Identifier: GO:0019693
Synonyms: ribose phosphate metabolism
Parent terms: is a organophosphate metabolic process; is a carbohydrate derivative metabolic process
Child terms with annotated genes: ribonucleotide metabolic process (292); ribose phosphate biosynthetic process (163); 5-phosphoribose 1-diphosphate metabolic process (5)
